ABalpppaaa
Caenorhabditis elegans, Alliance of Genome Resources curated wild-type expression

embryonic cell

Identifier: WBbt:0006165
Parent terms: is a embryonic cell

Genes expressed here (2):
- egl-18 (Putative transcription factor egl-18): (Nematoda Life Stage, in situ reporter) PMID:11532911
- elt-6 (Transcription factor elt-6): (Nematoda Life Stage, in situ reporter) PMID:11532911
